Gene set: PMC2783967__F6
Species: Homo sapiens
Database: Harmonizome dataset PFOCR Pathway Figure Associations 2024
Description: Global Gene Expression Analysis Reveals Evidence for Decreased Lipid Biosynthesis and Increased Innate Immunity in Uninvolved Psoriatic Skin (Pathway Figure Optical Character Recognition, )
Study: PMC2783967
Link: https://pfocr.wikipathways.org/figures/PMC2783967__F6.html
Set type: pathway
Association: protein-pathway associations extracted from figures in published literature
Measurement: association by literature curation

Genes (19):
ACOT2, ACSBG1, AGPAT1, ALOX15B, CRAT, CYP1B1, ELOVL3, ESR2, FADS1, FADS2, FASN, GAL, HSD3B1, INSIG1, KIN, LPIN1, PPARA, SOAT1, THRSP
